# DNA repair complex

Organism: Pseudomonas aeruginosa PAO1
Source: Gene Ontology annotations
Aspect: cellular component
Evidence codes: IBA biological aspect of ancestor

A protein complex involved in DNA repair processes including direct reversal, base excision repair, nucleotide excision repair, photoreactivation, bypass, double-strand break repair pathway, and mismatch repair pathway.

Genes annotated directly (1):
- PA4282 (exonuclease): part of, IBA

Further genes annotated to more specific terms (3):
uvrB, uvrC, uvrA

Identifier: GO:1990391
Synonyms: DNA damage repair complex
Parent terms: is a catalytic complex
Child terms with annotated genes: excinuclease repair complex (3)
